Set: Absence Seizures
Species: Homo sapiens
Database: Harmonizome dataset DisGeNET Gene-Phenotype Associations
Description: Recurrent absence seizures are generalized seizures and are characterized by a loss of consciousness, thus, are a form of dialeptic seizures. (Human Phenotype Ontology, HP_0002121)
Link: https://www.disgenet.org/browser/0/1/0/C4316903
Set type: phenotype
Association: gene-phenotype associations curated from genetic association studies
Measurement: genetic association by data aggregation from genome-wide association and other genetic association studies

Genes (202):
TSC2, PDYN, IMPA1, ATAD3A, REST, ACAT1, GNAO1, SLC17A7, CHRNA4, DRD2, KCNMA1, MIB1, FOS, POLG, DHFR, ACHE, PRRT2, ABCB1, ALPL, DYRK1A, PNKP, ACSL4, FOXG1, LETM1, PIGM,
FTSJ1, LAMA2, LEP, ADCYAP1, PTGS2, TSPAN7, STXBP1, GABRD, PHGDH, PIGP, GATAD2B, CPLX1, PAK3, CDKL5, TSC1, SST, NFKB2, ARX, TBC1D24, ZNF41, USP9X, EHMT1, NOS2, ABAT, CHAT,
CHD2, TCF4, ALAD, MED12, KCNA2, KCNJ11, SSTR2, HCN1, EPM2A, IL6, GRIK1, SLC30A1, MECP2, FRMPD4, SIK1, BRAT1, AGT, SIGMAR1, GNB3, PIGQ, CUX2, SLC2A1, SCN1B, KCNA1, CACNA1H,
AGTR2, CACNA2D2, DLG3, IL1RAPL1, ARHGEF6, CASK, USP27X, POMC, UPF3B, SLC8A1, TBCD, HTR1B, CHRM1, PVALB, IFNB1, GDI1, IL1B, HTR1A, DMD, RORB, PLCB4, SLC35A3, IQSEC2, NHLRC1, CNR1,
SMARCA2, FAAH, APOE, OPRK1, JRK, GLUD1, D2HGDH, ATP7A, STX1B, SLC6A2, ZNF711, SCN2A, SLC25A22, SCN1A, NPY, CSTB, CLCN2, TRIM8, SOD2, GABBR1, INS, OXT, SLC6A1, ALG13, MT3,
PGAP2, CRH, SMPD1, CLU, FGF2, CHRNA5, KCNQ2, HTR2A, SYN2, STEEP1, NEUROD2, SLC8A3, SCN8A, PAM, SLC9A7, NOS1, NEXMIF, BDNF, CNTNAP2, PCDH19, MPDZ, UBE3A, SLC12A5, KCNQ3, GAMT,
GABRG2, PTCHD1, ZNF81, NGF, GABRB3, NRP2, CNKSR2, SLC1A1, DRD3, APEX1, GAD2, EFHC1, RAB39B, DRD1, CHRNA7, ADRA1B, CACNB4, MID2, IDH2, PRKCD, ADORA2A, GOSR2, RBFOX1, NGLY1, SYP,
OPRM1, GABRA1, PLPPR1, HCFC1, NGFR, CILK1, CACNA1A, SZT2, TRH, PCNX2, CHRNA3, ALDH5A1, CAT, SON, RPS6KA3, BCHE, ABCC2, CLCN4, RPS19, GABRA5, CNNM2, GHRL, FGFR3, CYP11A1, CHRNB4,
SCN9A, CCK
